Organism: Homo sapiens
Source: Harmonizome dataset GeneRIF Biological Term Annotations
Set type: biological term
Association: gene-biological term associations from literature-supported statements describing functions of genes
Measurement: association by literature curation

Genes (42):
- APOBEC3A (apolipoprotein B mRNA editing enzyme catalytic subunit 3A)
- APOBEC3C (apolipoprotein B mRNA editing enzyme catalytic subunit 3C)
- ATM (ATM serine/threonine kinase)
- CENPA (centromere protein A)
- DAXX (death domain associated protein)
- DEPTOR (DEP domain containing MTOR interacting protein)
- DMD (dystrophin)
- DMPK (DM1 protein kinase)
- EPM2A (EPM2A glucan phosphatase, laforin)
- FAT1 (FAT atypical cadherin 1)
- FBXO5 (F-box protein 5)
- FOXG1 (forkhead box G1)
- FOXO1 (forkhead box O1)
- GJB2 (gap junction protein beta 2)
- GLI3 (GLI family zinc finger 3)
- GRN (granulin precursor)
- HIC1 (HIC ZBTB transcriptional repressor 1)
- HNF4A (hepatocyte nuclear factor 4 alpha)
- HTT (huntingtin)
- LCN2 (lipocalin 2)
- LMNA (lamin A/C)
- MAPT (microtubule associated protein tau)
- MIR101-1 (microRNA 101-1)
- MSX2 (msh homeobox 2)
- MTOR (mechanistic target of rapamycin kinase)
- NHLRC1 (NHL repeat containing E3 ubiquitin protein ligase 1)
- NUP98 (nucleoporin 98 and 96 precursor)
- OXTR (oxytocin receptor)
- PANK2 (pantothenate kinase 2)
- POU5F1 (POU class 5 homeobox 1)
- PTTG1 (PTTG1 regulator of sister chromatid separation, securin)
- RAB7A (RAB7A, member RAS oncogene family)
- RASSF1 (Ras association domain family member 1)
- SKAP1 (src kinase associated phosphoprotein 1)
- SMARCE1 (SWI/SNF related BAF chromatin remodeling complex subunit E1)
- SORT1 (sortilin 1)
- SRRM4 (serine/arginine repetitive matrix 4)
- TARDBP (TAR DNA binding protein)
- TFRC (transferrin receptor)
- TP63 (tumor protein p63)
- TWIST1 (twist family bHLH transcription factor 1)
- UBE3B (ubiquitin protein ligase E3B)

Gene list: misregulation
